Phenotype: retina degeneration
Species: Rattus norvegicus
Database: Rat Genome Database, Mammalian Phenotype annotations
Description: retrogressive pathological change in the thin layer of neural tissue lining the back of the eyeball, which contains visual receptors and can result in the impairment or cessation of retinal neural function
Identifier: MP:0001326
Synonyms: retinal degeneration
Parent terms: is a abnormal retina morphology

Genes whose perturbation gives this phenotype (1):
- Pde6b (phosphodiesterase 6B): PMID:31009522
